Organism: Homo sapiens
Source: ChEA3 tissue library, skin
Content: genes co-expressed with the factor in samples of this tissue

Co-expressed genes (300):
BRWD1, AKAP9, ZBTB37, BIRC6, CEP350, ATM, ANKRD36, FRYL, RALGAPA1, HERC1, MKLN1, SMG1P1, HELZ, KMT2C, TRPM7, TIGD1, BAZ2B, ZNF644, SPG11, PHF3, SMG1, TUT4, BLTP1, MON2, SMAD2,
SMCHD1, SETX, SNX13, VPS13C, UBR5, SENP6, CLASP2, BRAF, CEP192, USP34, ZNF460, PHF14, AGO3, RIF1, NAIP, DMXL1, MACF1, UBN2, KMT2A, NF1, MYO9A, SCAF11, CHD6, RP11-1023L17.1, ASH1L,
N4BP2L2, ZNF280D, TAOK1, HMBOX1, CENPC, MPV17L, NKTR, CHD9, NOTCH2NLA, UTRN, TNRC6B, MYCBP2, SMG1P3, ITPR2, N4BP2, RICTOR, AKAP13, ZNF638, THADA, PLCG2, LRBA, SFMBT2, ATR, BTAF1, MDM4,
EPC1, DDX17, ZNF141, PIK3C3, UBE3A, PIKFYVE, WDR7, SF3B1, TASOR, PCM1, PBRM1, SHPRH, BPTF, ZNF562, MYSM1, MED13, MDN1, BDP1, DMTF1, VPS13A, WDFY3, PHIP, DENND4C, ZNF493, TET2,
ANKRD17, CPLANE1, ZNF506, ZNF207, AP000769.1, RBM39, DYNC2H1, ARID1B, ZNF519, LNPEP, SYNE2, ZMYM2, B4GALNT2, CTD-2554C21.2, KDM5A, USP37, TPR, HELB, LRCH3, TEX9, ESCO1, CRYBG3, BOD1L1, ELF2, ARIH1,
ZNF780B, ELMO1, RP11-124L9.2, ARHGAP5, STARD9, MTR, ZNF736, JMJD1C, ATF7IP, ZNF121, NCOR1, POU2F1, KANSL1L, PLEKHA5, ERVW-1, ZC3H6, ZNF43, DICER1, SECISBP2, PARGP1, LRP6, SYNE1, ZBTB20, ICE2, RBM12B,
ZNF621, SESN3, PARP8, INTS6, SMG1P2, TAS2R30, RC3H1, ALG10B, UNC80, ATAD2B, ERCC6L2, NSD1, GIGYF2, PEX1, RAPGEF6, ZNF8, METTL21AP1, MAPKAPK5, TBC1D4, GPATCH2L, ANKRD50, RANBP2, CYB5R4, RO60, HLA-DQA1,
ZNF776, BMS1P1, DISC1, ZNF462, USP24, ZNF91, VCPIP1, PRP4K, SETD2, DYRK1A, PCNX1, NBPF19, TARBP1, TRIM33, GAPVD1, PIK3C2A, DOCK4, ZBED6, USP8, RP11-484L7.2, ANKRD12, CHD1, CCNL2P1, HECTD1, MARCHF1,
KIDINS220, ARFGEF2, CFLAR, DCAF16, CCDC144BP, SHROOM4, ZEB2, XRN1, ZNF292, RGPD5, KCNB1, PTAR1, ZNF780A, CCDC125, SLC60A2, RABGAP1L, ANKHD1, SMG1P5, FGF13, ASPA, SP3, REL, PHC3, VPS13D, CHD2,
RESF1, FNDC3A, RP11-9J18.1, RNF169, ZNF814, ARHGEF9, NBAS, NFAT5, PIAS2, ARFGEF1, ZNF26, SBF2, FBXL4, COX6CP17, TNKS, GOLGB1, CCSER1, AFG2A, ZNF471, DOP1A, REV1, TTC14, TTC17, KDM4C, IGFL4,
LRRC37A4P, FBXL20, RP11-508N12.3, FGD4, PLD1, RBM15, RB1CC1, PRSS48, UBR3, ZKSCAN1, SFT2D2, NR2C2, SSH2, DDHD1, NIPBL, ENOSF1, RBM26, MBD5, PRR14L, GOLGA2P5, SPICE1, HEATR5B, ZNF670-ZNF695, NOPCHAP1, DPY19L3,
BCL2, PFN1P2, NHLRC2, RP5-916O11.3, GADL1, ATRX, KATNAL2, ABCA9, SLC2A5, RNF125, TRPS1, AVL9, TFDP2, LPP, VPS13B, PANK3, ZNF708, ELK4, NUFIP2, RP11-17E4.1, ZNF431, ACAP2, SERPINA10, KLHL24, RP11-445J14.1

Transcription factor: MGA (MAX dimerization protein MGA)
